Organism: Homo sapiens
Source: Harmonizome dataset HMDB Metabolites of Enzymes
Set type: metabolite
Association: protein-metabolite associations by manual literature curation
Measurement: association by literature curation

Genes (34):
MOGAT1, LIPC, LIPF, CD36, LIPA, MTTP, PNLIP, LPL, DGAT2, PNPLA3, APOA5, CES1, LIPG, DGAT1, APOA1, PLB1, MOGAT2, CPT2, SLC27A1, APOB, CPT1B, APOA4, PNLIPRP2, P4HB, APOC3,
APOE, PNLIPRP1, CPT1A, PNPLA4, MGLL, CEL, MOGAT3, LIPE, CETP

Gene set: TG(18:4(6Z,9Z,12Z,15Z)/22:2(13Z,16Z)/o-18:0)
Link: http://www.hmdb.ca/metabolites/HMDB55482
